# PMC7457273-13148 2020 916 MOESM5 ESM.xlsx-co-down PSEN1-N FUS-SYMBOL

Organism: Homo sapiens
Source: Enrichr library Rummagene signatures
Set type: gene sets mined from supplementary tables of open-access papers
Resource: https://rummagene.com/

Labelled down (226):
CCDC70, CYP24A1, TNNI3, H2BW1, CAP2, FRMPD2B, CAPN8, AXDND1, MSC, FAM163B, SH3GL2, TMEM52, AHRR, MEOX2, LYPD6B, NRN1, PROK1, ADCYAP1, KRT5, PAX7, MUC19, SEMA3A, RHD, RHCE, PTER,
WNT7B, TESMIN, SPATA31A1, LCN15, AMY1C, NUTM2A, SNCG, NPPA, GRM1, VWDE, SPATA31C2, TPTE, SULT1A4, RGS4, SDSL, ESRP1, SYCE1, DGKB, PTK2B, CRYM, SPATA31C1, TYRP1, GREM2, HSPB3, LRRC8E,
SNCB, PRDM12, NCALD, AIPL1, BRDT, OCA2, SULT1A2, PDE1A, SULT1A1, CRH, NWD2, CATSPER1, AMY1B, ELOVL3, MRGPRX2, MESP2, CGB5, ARL4D, DMGDH, LHB, TPH2, PI15, LY6D, VSIG10L2, WIF1,
TRIM72, AMY2B, CGB7, STRA6, FYB2, C1QTNF9, PTGES, CLEC4G, AMY1A, SLC17A6, CA12, RASSF10, ADAMTS3, RHO, CYP4F3, EPHA6, ADTRP, DEFB135, IL12RB2, NUTM2D, GJB6, CALB2, PHYHIP, GARIN1B, NEUROD6,
CGB8, RBP2, ALOX12B, SMCO1, NUTM2F, KCNV1, SPATA31A3, PIK3C2G, GSTM1, FSTL5, SOSTDC1, PTPN3, GABRA6, TUBA4A, CCL28, CLEC4F, TAC3, CYP2C9, NOS2, IGFN1, QRFPR, ODF1, CALHM1, ZMAT4, FCN1,
RASL11B, CGB1, CACNA1F, TMEM177, GCNT1, SMIM24, PLCB1, ASS1, SFTPA1, HBE1, SPATA31A7, GOLT1A, ERFE, OR13J1, CILP2, NUTM2B, CGB2, SFTPA2, FIGNL2, ACOXL, FRMPD2, SARDH, TTC6, COL2A1, SLN,
YBX2, SYCE3, BDNF, ZP3, NPW, SPATA31A6, RGS20, LMO7, CGB3, NUTM2E, AKAIN1, C1QTNF9B, GDF10, CYP2C19, TDRD5, NUTM2G, ARL5C, MLIP, SLC26A4, CRYGD, INSL3, RHEBL1, AMY2A, GSTM5, FABP3,
TERT, KREMEN2, NEUROG2, F3, LRTM2, ETNPPL, SULT1A3, NLRP14, CCKBR, VPREB3, MYO15A, PARM1, ICAM5, CPNE4, FCN2, MRGPRX3, DRGX, NEUROD1, TPTE2, ADAD2, TNNT1, RAPSN, MOS, CHRM1, HECW1,
IL13, CARTPT, GPR158, KIF12, ANO5, LRRC3B, PRSS35, SPATA31A5, PAX5, MDK, HPCA, ABRACL, IPCEF1, MAS1, CYP2C18, SPATA31E1, CACNA2D1, BHLHE22, EPDR1, TWIST1, PITX3, MYOG, ANKS4B, GATD3, LYZL4,
PPEF1

Study: PMC7457273
